# SAPPANONE A DIMETHYL ETHER

Organism: Homo sapiens
Source: DGIdb

Targets (6):
- ALDH1A1 (aldehyde dehydrogenase 1 family member A1): DTC
- CYP3A4 (cytochrome P450 family 3 subfamily A member 4): DTC
- HPGD (15-hydroxyprostaglandin dehydrogenase): DTC
- KDM4E (lysine demethylase 4E): DTC
- MAPT (microtubule associated protein tau): DTC
- VDR (vitamin D receptor): DTC
